Organism: Homo sapiens
Source: Gene Ontology annotations
Aspect: biological process
Evidence codes: ISS sequence or structural similarity

Genes annotated directly (1):
- AQP9 (aquaporin 9): involved in, ISS

Further genes annotated to more specific terms (11):
- SLC23A3 (solute carrier family 23 member 3)
- SLC25A4 (solute carrier family 25 member 4)
- SLC25A5 (solute carrier family 25 member 5)
- SLC28A1 (solute carrier family 28 member 1)
- SLC28A2 (solute carrier family 28 member 2)
- SLC28A3 (solute carrier family 28 member 3)
- SLC29A1 (solute carrier family 29 member 1 (Augustine blood group))
- SLC29A2 (solute carrier family 29 member 2)
- SLC29A3 (solute carrier family 29 member 3)
- SLC43A3 (solute carrier family 43 member 3)
- VDAC3 (voltage dependent anion channel 3)

GO term: purine nucleobase transport
The directed movement of purine bases, one of the two classes of nitrogen-containing ring compounds found in DNA and RNA, into, out of or within a cell, or between cells, by means of some agent such as a transporter or pore.
Identifier: GO:0006863
Synonyms: purine base transmembrane transport; purine base transport
Parent terms: is a nucleobase transport
Child terms with annotated genes: adenine transport (6); guanine transport (4); hypoxanthine transport (4); purine nucleobase transmembrane transport (8)
